# UBP1

Organism: Homo sapiens
Source: miEAA, TransmiR Transcription factors precursor

microRNAs (1):
hsa-mir-12136
